Organism: Homo sapiens
Source: miEAA, TAM Function precursor

microRNAs (8):
hsa-mir-144, hsa-mir-382, hsa-mir-320a, hsa-mir-216b, hsa-mir-21, hsa-mir-106b, hsa-mir-30a, hsa-mir-30b

microRNA set: Autophagy
